Organism: Homo sapiens
Source: Enrichr library ARCHS4 TFs Coexp
Set type: genes whose expression correlates most with the named gene across public RNA-seq samples
Resource: http://amp.pharm.mssm.edu/archs4

Genes (299):
AASS, ABHD12B, AC005307.3, AC022182.2, ACAT2, ACVR2B, ADAMTS19, ADD2, ADH5, AEBP2, AGO1, AK4, ALDH7A1, ANKRD18CP, ANOS1, ANP32E, APELA, AURKB, BAG4, BARD1, BCAT1, BEND3, BEX3, BIRC5, BRD3,
C11orf58, C13orf42, C18orf54, CA14, CBX5, CCDC138, CCNB1, CCNB2, CCNG1, CDC123, CDH2, CECR2, CENPE, CENPK, CENPN, CENPU, CHD7, CHEK1, CKS1B, CKS2, CNIH4, CNMD, CNTNAP2, COL4A6, CPSF3,
CRIPTO, CRIPTO3, CSE1L, CSNK2A2, CSRP2, CTBP2, CTC-359D24.3, CWC27, CXADR, CYP2S1, DCAF13, DCLRE1C, DCP2, DCPH1, DEPDC1B, DHX33, DLGAP5, DNMT3A, DNMT3B, DPPA4, DPY30, EEF1E1, EFNA5, EIF2S3, EIF4E,
ELOVL6, ENAH, EPHA1, EPHX3, ERCC6L, ERVMER34-1, ESF1, EXOSC8, EXTL2, FAM117B, FANCL, FGFR1, FKBP3, FZD7, G2E3, G3BP1, GABRB3, GGCT, GINS1, GINS2, GJC1, GLB1L3, GLI2, GMNN, GPR176,
GTF2E1, GULP1, H2AZ1, HACD3, HAUS1, HDAC2, HELLS, HHLA1, HMGB3, HMGN3, HNRNPA1, HNRNPA2B1, HNRNPH1, HSP90AB1, HSPD1, HSPE1, IDH1, IGDCC4, IGF2BP1, IGF2BP3, IL17RD, ILF2, JADE1, JARID2, KIF15,
KIF20B, KLHL23, KNOP1, L1TD1, LARP7, LDHB, LIN28A, LIX1, LOC102724560, LRRN1, LSM12, LSM5, MAD2L1, MAPK1IP1L, MDK, MEST, MFAP2, MGST1, MIR1915HG, MIS18A, MMS22L, MORF4L1, MRPL22, MRPL42, MSH2,
MTA3, MYH10, NAA15, NAE1, NANOG, NASP, NCAPG, NDUFB4, NFYB, NLGN4X, NPM1, NUP43, NUTF2, OIP5, OR7E12P, OTX2, PAFAH1B2, PAICS, PARPBP, PAWR, PCLAF, PFDN4, PHC1, PHGDH, PIMREG,
PLEKHA8, POLR3G, POU2F1, POU5F1B, PPAT, PRDX2, PRDX3, PRPF40A, PRTG, PSAT1, PSIP1, PSMA2, PSMA3, PSMA4, PSMB5, PSMB6, PSMD14, PTBP2, PTMA, QSER1, RAN, RASL11B, RBBP4, RBMX, RBPMS2,
RFC4, RND2, ROR1, RP11-240B13.2, RP11-255H23.2, RP11-307P22.1, RP11-486M3.3, RPL39L, RPP30, RPS4Y1, RRP15, RTRAF, SALL1, SALL2, SALL3, SALL4, SARNP, SDK2, SEMA3A, SEMA6A, SEPHS1, SERINC5, SET, SFRP1, SFRP2,
SGO1, SHISA2, SINHCAF, SKA3, SKIDA1, SKIL, SLC16A1, SLC39A10, SLC7A3, SLIRP, SMARCC1, SMC3, SNRPA1, SNRPD1, SNRPE, SNRPF, SNRPG, SNRPN, SOX2, SRP9, SRSF10, SRSF3, SSB, SSBP1, SUMO1,
SUMO2, SUPT16H, SYT6, TBL1XR1, TCEAL8, TCF7L1, TCF7L2, TERF1, TET1, TGIF1, TGIF2, THRAP3, TIMCC, TMEM170A, TMEM97, TMTC3, TRIM45, TRIM59, TRIM71, TSPAN6, UBE2N, UBE2V2, UBE3D, UGP2, UGT3A2,
USP22, USP44, VANGL2, VASH2, VRK1, VRTN, VSIG10, WDHD1, WNK3, XRCC5, YWHAE, ZFP42, ZIC1, ZIC3, ZIC5, ZNF121, ZNF286A, ZNF423, ZNF43, ZNF532, ZNF714, ZNF732, ZNF738, ZNF814

Gene list: ZIC2 human tf ARCHS4 coexpression
